# Striated Muscle Contraction

Organism: Mus musculus
Source: PathWhiz, Enrichment Map gene sets
Note: members projected from human orthologs

Genes (40):
Abcc8, Abcc9, Adrb1, Atp1a1, Atp1a2, Atp1a3, Atp1b1, Atp1b2, Atp1b3, Atp2a2, Cacna1c, Cacna1g, Cacna1h, Cacna2d2, Cacnb1, Chrm2, Dlg1, Hcn4, Kcna5, Kcnd3, Kcne1, Kcne2, Kcnh2, Kcnj11, Kcnj2,
Kcnj3, Kcnj4, Kcnj5, Kcnj8, Kcnk1, Kcnq1, Prkaca, Prkar1a, Ryr2, Scn5a, Slc8a1, Snta1, Sntb1, Sntb2, Tpm2

Identifier: PW000564
